Disease: retinitis pigmentosa and erythrocytic microcytosis
Species: Homo sapiens
Database: GenCC gene-disease validity submissions
Identifier: MONDO:0014850

Genes (1):
- TRNT1 (tRNA nucleotidyl transferase 1): strong (autosomal recessive, Labcorp Genetics (formerly Invitae)) PMID:26494905 PMID:27389523; strong (autosomal recessive, G2P) PMID:25193871 PMID:26494905
